Organism: Caenorhabditis elegans
Source: WormEnrichr library Coexpression Predicted GO Biological Process 2018
Set type: genes predicted for the term from their co-expression with genes already linked to it

Genes (60):
ani-1, hel-1, cdl-1, ndc-80, rfc-3, cdk-1, aspm-1, pig-1, bub-3, plk-1, npp-21, zen-4, ctf-4, rnr-1, lin-35, lin-53, pola-1, gon-4, capg-1, capg-2, rpa-1, ulp-2, dsh-2, mes-4, hcf-1,
top-2, emb-5, mcm-10, hsr-9, drsh-1, pcn-1, nasp-2, apr-1, athp-2, icp-1, lex-1, wapl-1, sin-3, mcm-7, apc-1, ubr-5, smc-4, fcd-2, cyk-4, swsn-2.2, kle-2, sftb-1, pole-1, tftc-3, lin-65,
npp-10, hcp-6, scc-1, spt-16, ergo-1, tim-1, mcm-4, isw-1, hira-1, efl-1

Set: mitotic sister chromatid cohesion (GO:0007064)
